# PIK3AP1

Organism: Homo sapiens
Source: Harmonizome dataset Pathway Commons Protein-Protein Interactions
Set type: interacting protein
Association: protein-protein associations from low-throughput or high-throughput protein-protein interaction data
Measurement: association by data aggregation

phosphoinositide-3-kinase adaptor protein 1.  (NCBI Entrez Gene Database, 118788)

Genes (187):
FGF20, HGS, IGHM, FGFR4, CD2AP, FGF23, IGKV1-5, IRS4, CD28, RBBP6, WDR6, FYN, SLC25A6, EPS15L1, CD80, FGF9, SPINDOC, CD79A, TEC, GRB2, WDR44, LCK, GRAP2, MYO18A, BRK1,
PPP1CA, LAT, BAIAP2, IGF2BP1, ZMYM2, ITK, PTPN18, FCGR3A, FGF4, SH3PXD2A, MAP4K3, FRS2, TTYH2, YWHAQ, AKT1, DNM2, MAP4K5, MYCBP, IGHG3, LCP2, WDR77, SLC25A5, FGF18, PTPN12, BTK,
FCGR2A, SH3PXD2B, FGF1, TRIM24, ABI1, CPSF6, FGF3, FGF5, EGFR, NCKAP1, WASL, PPP5C, IGLC6, PIK3R3, KL, VAV2, SH2D5, IRS2, SYNJ1, VAV1, PPP1CC, SOS2, ODR4, TAB1, WASF2,
YWHAG, FAU, WASF3, GAREM1, WIPF2, KHDRBS1, IRS1, ARAP1, HUNK, CBLB, PIK3R2, LRRFIP1, CD3G, CYFIP2, FGF19, FGF2, FGF7, CUX1, NISCH, PLCG1, FGFR3, RAC1, FGD6, ITSN2, CD79B,
ERRFI1, CNTRL, FGF8, DNM3, IGHG2, SNX18, PDPK1, FGF16, PSTPIP2, FCGR1A, CSRP1, BLNK, PIK3CA, PIK3CB, PPM1B, FGF17, SYK, ASAP1, CD86, TXK, IGHG4, CBL, ASAP2, GAB2, IGHD,
CEP43, IGLC2, LAT2, DIAPH1, SLC25A13, YWHAB, STAMBP, WASF1, FGFR2, BCR, AGER, IGLC3, DNM1, YWHAH, IGLC1, SOS1, KIRREL1, ARHGAP12, PIK3R1, DOCK5, CTTN, CSK, HACD3, GIT1, ITSN1,
FGF10, RHOA, ELMO2, FGF6, VAV3, DOCK4, FGFR1OP2, AKT3, IGKV4-1, TSG101, ABL1, WIPF1, PTPRJ, UBC, IGHG1, FGFR1, PTPN11, CD247, SIRPA, SH3KBP1, SLAIN2, YWHAZ, RADIL, GAREM2, ABI2,
GAB1, ARHGAP20, IGKC, SHC1, INPPL1, FGF22, PIK3C2B, KLB, PLCG2, YWHAE, AKT2, WIPF3

Link: http://www.ncbi.nlm.nih.gov/gene/118788
